Organism: Rattus norvegicus
Source: miEAA, NPInter mature

microRNAs (3):
rno-miR-124-3p rno-miR-30a-5p rno-miR-338-3p

microRNA set: circHIPK3
